GO term: L-kynurenine:2-oxoglutarate transaminase activity
Species: Xenopus tropicalis
Database: Gene Ontology annotations
Description: Catalysis of the reaction: 2-oxoglutarate + L-kynurenine = H2O + kynurenate + L-glutamate. The product 4-(2-aminophenyl)-2,4-dioxobutanoate is converted into kynurenate by a spontaneous reaction. Also acts on 3-hydroxykynurenine to form xanthurenate.
Identifier: GO:0016212
Synonyms: kynurenine-oxoglutarate aminotransferase activity; kynurenine-oxoglutarate transaminase activity
Parent terms: is a transaminase activity
Aspect: molecular function
Evidence codes: IBA biological aspect of ancestor; IEA electronic annotation

Genes annotated directly (3):
- kyat1 (kynurenine aminotransferase 1): enables, IEA; IBA
- kyat3 (kynurenine aminotransferase 3): enables, IEA
- aadat (aminoadipate aminotransferase): enables, IEA; IBA
